GO term: inositol-1,4,5-trisphosphate 5-phosphatase activity
Species: Dictyostelium discoideum
Database: Gene Ontology annotations
Description: Catalysis of the reaction: 1D-myo-inositol 1,4,5-trisphosphate + H2O = 1D-myo-inositol 1,4-bisphosphate + phosphate.
Identifier: GO:0052658
Parent terms: is a inositol-polyphosphate 5-phosphatase activity
Aspect: molecular function
Evidence codes: IBA biological aspect of ancestor

Genes annotated directly (1):
- Dd5P3 (inositol 5-phosphatase): enables, IBA
